# trans-Golgi network membrane

Organism: Arabidopsis thaliana
Source: Gene Ontology annotations
Aspect: cellular component
Evidence codes: IBA biological aspect of ancestor; IDA direct assay; IEA electronic annotation

The lipid bilayer surrounding any of the compartments that make up the trans-Golgi network.

Genes annotated directly (16):
- AT1G09330 (golgi apparatus membrane protein-like protein ECHIDNA protein): located in, IDA PMID:23832588
- AT1G22870 (kinase family with ARM repeat domain-containing protein): located in, IDA PMID:28751315; IEA
- AT1G71410 (ARM repeat superfamily protein): located in, IDA PMID:28751315; IEA
- AT2G18840 (Integral membrane Yip1 family protein): located in, IDA PMID:23832588
- AT3G15380 (Plasma-membrane choline transporter family protein): located in, IDA PMID:27743414; IDA PMID:29283991
- AT4G30260 (Integral membrane Yip1 family protein): located in, IDA PMID:23832588
- AT4G35380 (SEC7-like guanine nucleotide exchange family protein): located in, IDA PMID:24714496
- ATFP8 (Ras-related small GTP-binding family protein): located in, IDA PMID:19789181
- EDA10 (SEC7-like guanine nucleotide exchange family protein): located in, IDA PMID:24714496
- RA-5 (RAS 5): located in, IDA PMID:19789181
- RABA1d (RAB GTPase homolog A1D): located in, IDA PMID:20841426
- RABA4B (RAB GTPase homolog A4B): located in, IDA PMID:15155878; IDA PMID:21134079
- SWEET9 (Nodulin MtN3 family protein): located in, IDA PMID:24670640
- SYP61 (syntaxin of plants 61): located in, IDA PMID:23832588
- TNO1 (TGN-related, localized SYP41 interacting protein): located in, IDA PMID:21521696
- VHA-A1 (vacuolar proton ATPase A1): located in, IDA PMID:23832588

Genes annotated directly: is active in, IBA (6):
AT3G16270, SC3, SCAMP2, SCAMP3, SCAMP4, SCAMP5

Identifier: GO:0032588
Synonyms: trans Golgi network membrane
Parent terms: is a organelle membrane; part of trans-Golgi network
